Organism: Homo sapiens
Source: Human Phenotype Ontology gene annotations

Genes with this phenotype in their diseases (49):
- DLK1 (delta like non-canonical Notch ligand 1): Kagami-Ogata syndrome due to paternal uniparental disomy of chromosome 14 (ORPHA:96334, occasional)
- MTOR (mechanistic target of rapamycin kinase): Macrocephaly-intellectual disability-neurodevelopmental disorder-small thorax syndrome (ORPHA:457485, occasional)
- SLC37A4 (solute carrier family 37 member 4): glycogen storage disease Ib (OMIM:232220); Glycogen storage disease due to glucose-6-phosphatase deficiency type Ib (ORPHA:79259, very frequent)
- SLC35D1 (solute carrier family 35 member D1): schneckenbecken dysplasia (OMIM:269250, 1/1)
- TRIP11 (thyroid hormone receptor interactor 11): achondrogenesis type IA (OMIM:200600, 1/1)
- CYP27B1 (cytochrome P450 family 27 subfamily B member 1): Hypocalcemic vitamin D-dependent rickets (ORPHA:289157, occasional); vitamin D-dependent rickets, type 1A (OMIM:264700)
- MEG3 (maternally expressed 3): Kagami-Ogata syndrome due to paternal uniparental disomy of chromosome 14 (ORPHA:96334, occasional)
- IFT52 (intraflagellar transport 52): short-rib thoracic dysplasia 16 with or without polydactyly (OMIM:617102, 1/1)
- FRG1 (FSHD region gene 1): Facioscapulohumeral dystrophy (ORPHA:269, frequent)
- FLNB (filamin B): atelosteogenesis type I (OMIM:108720, 1/1)
- DNMT3B (DNA methyltransferase 3 beta): Facioscapulohumeral dystrophy (ORPHA:269, frequent)
- MESP2 (mesoderm posterior bHLH transcription factor 2): spondylocostal dysostosis 1, autosomal recessive (OMIM:277300, 2/2)
- LIPA (lipase A, lysosomal acid type): lysosomal acid lipase deficiency (OMIM:278000, 1/4)
- PSMB8 (proteasome 20S subunit beta 8): proteasome-associated autoinflammatory syndrome 1 (OMIM:256040, 7/9)
- GNPTAB (N-acetylglucosamine-1-phosphate transferase subunits alpha and beta): mucolipidosis type II (OMIM:252500); Mucolipidosis type II (ORPHA:576, very frequent)
- GNPNAT1 (glucosamine-phosphate N-acetyltransferase 1): rhizomelic dysplasia, Ain-Naz type (OMIM:619598, 1/1)
- SMPD1 (sphingomyelin phosphodiesterase 1): Niemann-Pick disease type A (OMIM:257200)
- IFT122 (intraflagellar transport 122): cranioectodermal dysplasia 1 (OMIM:218330, 2/2)
- VDR (vitamin D receptor): vitamin D-dependent rickets, type 2A (OMIM:277440)
- SMCHD1 (structural maintenance of chromosomes flexible hinge domain containing 1): Facioscapulohumeral dystrophy (ORPHA:269, frequent)
- IFT140 (intraflagellar transport 140): Cranioectodermal dysplasia 5 (OMIM:621180, 2/2)
- RTL1 (retrotransposon Gag like 1): Kagami-Ogata syndrome due to paternal uniparental disomy of chromosome 14 (ORPHA:96334, occasional)
- SLC26A2 (solute carrier family 26 member 2): Atelosteogenesis type II (ORPHA:56304, occasional)
- DYM (dymeclin): Dyggve-Melchior-Clausen disease (ORPHA:239, occasional)
- PSAT1 (phosphoserine aminotransferase 1): Neu-Laxova syndrome 2 (OMIM:616038, 1/12)
- IDUA (alpha-L-iduronidase): Hurler syndrome (OMIM:607014, 1/1)
- COL11A1 (collagen type XI alpha 1 chain): fibrochondrogenesis 1 (OMIM:228520)
- BMPER (BMP binding endothelial regulator): diaphanospondylodysostosis (OMIM:608022)
- DLL3 (delta like canonical Notch ligand 3): spondylocostal dysostosis 1, autosomal recessive (OMIM:277300, 2/2)
- COL11A2 (collagen type XI alpha 2 chain): fibrochondrogenesis 2 (OMIM:614524, 2/2)
- GUSB (glucuronidase beta): mucopolysaccharidosis type 7 (OMIM:253220, 1/1)
- KAT6A (lysine acetyltransferase 6A): autosomal dominant intellectual disability-craniofacial anomalies-cardiac defects syndrome (OMIM:616268, 2/5)
- GNE (glucosamine (UDP-N-acetyl)-2-epimerase/N-acetylmannosamine kinase): sialuria (OMIM:269921)
- COL2A1 (collagen type II alpha 1 chain): Torrance type platyspondylic dysplasia (OMIM:151210, 1/2); spondyloepimetaphyseal dysplasia, Strudwick type (OMIM:184250); achondrogenesis type II (OMIM:200610, 1/1)
- GBA1 (glucosylceramidase beta 1): Gaucher disease type II (OMIM:230900)
- DICER1 (dicer 1, ribonuclease III): global developmental delay - lung cysts - overgrowth - Wilms tumor syndrome (OMIM:618272, 1/2)
- LBR (lamin B receptor): Greenberg dysplasia (OMIM:215140, 4/5); regressive spondylometaphyseal dysplasia (OMIM:618019, 1/2)
- KIAA0753 (KIAA0753): short-rib thoracic dysplasia 21 without polydactyly (OMIM:619479, 3/4)
- INPPL1 (inositol polyphosphate phosphatase like 1): opsismodysplasia (OMIM:258480)
- SMARCAL1 (SNF2 related chromatin remodeling annealing helicase 1): Schimke immuno-osseous dysplasia (OMIM:242900, 3/3)
- CYP2R1 (cytochrome P450 family 2 subfamily R member 1): Hypocalcemic vitamin D-dependent rickets (ORPHA:289157, occasional)
- TXNDC15 (thioredoxin domain containing 15): meckel syndrome 14 (OMIM:619879, 1/4)
- G6PC1 (glucose-6-phosphatase catalytic subunit 1): glycogen storage disease due to glucose-6-phosphatase deficiency type IA (OMIM:232200)
- PTH1R (parathyroid hormone 1 receptor): Blomstrand lethal chondrodysplasia (ORPHA:50945, very frequent)
- DUX4 (double homeobox 4): Facioscapulohumeral dystrophy (ORPHA:269, frequent)
- NKX3-2 (NK3 homeobox 2): spondylo-megaepiphyseal-metaphyseal dysplasia (OMIM:613330)
- FGFR3 (fibroblast growth factor receptor 3): thanatophoric dysplasia type 1 (OMIM:187600, 1/1)
- FBN1 (fibrillin 1): Weill-Marchesani syndrome 2, dominant (OMIM:608328, 1/1)
- DUX4L1 (double homeobox 4 like 1 (pseudogene)): Facioscapulohumeral dystrophy (ORPHA:269, frequent)

Phenotype: Protuberant abdomen
A thrusting or bulging out of the abdomen.
Identifier: HP:0001538
Synonyms: Abdominal protuberance; Belly sticks out; Extended belly
Parent terms: is a Abdominal distention
